Compound: CELIPROLOL
Species: Homo sapiens
Database: Probes & Drugs

Targets (8):
- ADRB1 (adrenoceptor beta 1): antagonist; biochemical pActivity 7.12
- ADRA2B (adrenoceptor alpha 2B): antagonist; drug target
- ADRA2A (adrenoceptor alpha 2A): antagonist; drug target
- HTR1A (5-hydroxytryptamine receptor 1A): biochemical pActivity 5.05
- KCNH2 (potassium voltage-gated channel subfamily H member 2): biochemical pActivity 4.77
- ADRB2 (adrenoceptor beta 2): agonist, partial agonist; biochemical pActivity 5.34; drug target
- ADRB3 (adrenoceptor beta 3): agonist
- ADRA2C (adrenoceptor alpha 2C): antagonist; drug target
